ZNF717 (zinc finger protein 717)
Homo sapiens, ChEA3 tissue library, osteoblast

Content: genes co-expressed with the factor in samples of this tissue

Co-expressed genes (300):
TIGD1, TTC34, DELEC1, BAZ2B, POU5F2, AC000367.1, LHFPL5, SLC1A6, TCP11L2, RP11-9J18.1, CYP46A1, AP000769.1, RP11-484L7.2, ZNF442, TRAPPC3L, RP11-453N18.1, ANKRD20A19P, SMG1P1, GDAP2, ZNF451, VNN3P, GCSAML, TBL1XR1, RP11-320P11.1, RP11-176H8.1,
RP11-317B17.4, ZBTB20, B4GALNT2, KIAA0825, KLHL24, CTB-159G17.4, AP3B2, ILF2P1, DNAH7, ANKRD36C, KCNJ13, RP1-102G20.4, RP11-384L8.2, AC005086.3, KANSL1L, ZNF490, DYNAP, TBC1D32, ICA1L, PLCG2, ZNF460, PHB1P2, GPR137C, DIP2C-AS1, LRIG2,
ELOBP4, HLA-Z, RTL1, RP11-410C4.2, RP4-777G9.1, AC007327.6, RAB37, HSBP1P1, PRR13P1, STON2, H4C4, HMGB1P23, SHOC1, TAS2R9, SERPINA10, CTD-2008O4.1, SLC25A47P1, ADGB, MAPK9, APLF, RIMBP3C, ADAM32, CHCHD4P5, HSPD1P11, ANKRD30BL,
RP11-277I20.2, RP11-157K17.5, SNRPGP18, H4C5, RP11-272L13.4, ZNF652, UHRF2P1, CSPG4P11, OMG, H1-4, RP11-3K24.3, SMG1P3, HIPK3, RP11-5N19.3, RPL36AP48, HLA-DPB2, ANKRD36, H4C16, ZNF805, B3GAT1, H1-5, RPS4XP5, GPR22, GTF2IP7, H4C2,
RP11-646I6.3, NFU1P2, RP11-666A8.11, NXNL2, TRAPPC2P2, H2AC21, ATM, LECT2, CATSPERT, DUTP7, AC016549.1, DYNC2H1, MTRNR2L10, CCDC144CP, ATL3, NOTCH2NLA, TOR1AIP2, H2AC20, ZNF808, H2BC3, ZBED6, AC004945.1, RP11-81B10.2, FMO5, RP1-34B20.21,
DST, RP11-467I20.4, BMS1P22, MARK2P8, SFT2D2, FAM204CP, H2AC15, CIAO2AP1, ZNF557, OFD1P17, RPS3AP42, ARHGAP15, AP000857.2, ANKRD44, RP13-461N9.2, PPEF2, RPL18P10, RP11-226E21.4, OR7E2P, H4C6, FBXW7, RP1-27C22.1, ZNF426, TECRL, H2BC15,
OR3D1P, ERVFRD-1, RPS26P5, VPS13C, AC092881.1, AC083875.2, RP11-1J11.1, ZNF141, RP11-420B22.2, RP11-170N16.2, NIP7P3, SPATA31G1, BRWD1, PHF3, CCDC171, TMEM14EP, SNX2P2, RPS16P5, DAOA, RP11-454F8.2, TAS2R30, TRAJ5, RP11-21M7.2, APOBEC4, EIF4E2P1,
AC004076.9, H4C3, RP11-393I2.2, TRPS1, PTEN, CTB-20D2.1, SPATA6L, AL358113.1, KATNBL1P2, AC074375.1, SLC24A2, MS4A6A, RP11-2J18.1, PCNAP1, KLHL11, H2AC4, OR7E13P, CREBRF, RP3-453I5.2, PIAS2, ANKAR, AC093084.1, BICC1, TNRC6B, RP11-680L20.1,
PCDHGB8P, RP11-98J23.1, IL7, ERVW-1, PRDM5, RP11-201O14.1, USH2A, ANKRD36B, RP11-351O1.4, RP11-307N16.6, MTRNR2L1, PCCA, TNPO1P1, RP11-43D4.2, RP11-532F6.2, RALGAPA1P1, RP11-673D15.7, CFL1P3, FCRL5, RP11-8L18.3, AC003989.4, RP11-397P13.6, ACSM3, KCND2, SLC60A2,
ASPA, AC096921.2, DSE, SUMO2P14, H2AC7, RP11-162A12.3, RSU1P3, RPL17P17, MTRNR2L13, POU5F1P5, H2BC13, BLTP1, CCDC7, MTRNR2L8, RP11-144O23.22, CTC-527H23.1, GGNBP1, COX6CP15, H2AC12, OR52D1, EVI2A, RP11-272L13.2, TRPM7, BIRC6, H2AC17,
ZSWIM1, FMO3, HECA, LRBA, RIMKLBP2, BLID, TBCAP2, MKRN5P, SHPRH, PLLP, RP11-673D15.8, CCDC169, ZNF121, SMIM5, RP11-795J1.2, LRRTM2, SLCO4C1, RP11-19G24.2, ZNF772, RP4-728D4.3, IPO8P1, MRPL37P1, PAPOLG, AGO3, KRT18P31,
CFAP69, SLC30A7, RP11-525G12.1, RB1CC1, CACUL1, RP11-484L7.1, RPL21P23, MCM9, EML2, RNF169, ARHGAP12, NEK10, RP11-631M6.3, EPC1, ZNF264, FBXL20, PSAPL1, H2BC4, AP004289.2, TRIM17, RP5-916O11.3, PPP1R17, RP11-124L9.1, CTD-2381F24.1, ACAP2
